Relations of Homo sapiens PPP4C in curated interaction databases, through Pathway Commons

PPP4C interacts with AMBRA1 (BioGRID) [PMID 33961781]; ATAD3A (BioGRID) [PMID 19156129]; ATAD3B (BioGRID) [PMID 19156129]; BAG6 (IntAct/BioGRID) [PMID 17353931, 22863883]; BANF1 (IntAct/BioGRID) [PMID 26496610]; BCAS2 (IntAct/BioGRID) [PMID 27880917]; BRD4 (BioGRID) [PMID 32416067]; CALML5 (IntAct) [PMID 17353931]; CAND1 (IntAct/BioGRID) [PMID 21145461]; CAPRIN1 (BioGRID) [PMID 35831314]; CCDC6 (IntAct/BioGRID/HPRD) [PMID 17353931, 18715871, 19156129, 26496610, 27880917, 28514442 and 1 more]; CCT2 (IntAct/BioGRID) [PMID 16085932, 18715871, 19156129, 26496610, 33961781]; CCT3 (IntAct/BioGRID) [PMID 16085932, 18715871, 19156129, 26496610, 33961781]; CCT4 (IntAct/BioGRID) [PMID 16085932, 18715871, 19156129, 26496610, 33961781]; CCT5 (IntAct/BioGRID) [PMID 16085932, 18715871, 19156129, 26496610, 33961781]; CCT6A (IntAct/BioGRID) [PMID 16085932, 18715871, 19156129, 26496610, 33961781]; CCT6B (BioGRID) [PMID 33961781]; CCT6P1 (BioGRID) [PMID 19156129]; CCT7 (IntAct/BioGRID) [PMID 16085932, 18715871, 19156129, 26496610, 33961781]; CCT8 (IntAct/BioGRID) [PMID 16085932, 18715871, 19156129, 26496610]; CDC45 (IntAct) [PMID 17353931]; CDC5L (IntAct/BioGRID) [PMID 27880917]; CDCA4 (BioGRID) [PMID 33961781]; CHUK (BioGRID) [PMID 27391343]; CLASP2 (IntAct/BioGRID) [PMID 27880917].
PPP4C interacts with CLPTM1L (IntAct/BioGRID) [PMID 26496610]; COPG1 (BioGRID) [PMID 35831314]; COPS5 (BioGRID) [PMID 31950832]; CPT1A (IntAct/BioGRID) [PMID 26496610]; CT45A5 (BioGRID) [PMID 33961781]; CUL3 (IntAct/BioGRID) [PMID 21145461]; DDA1 (BioGRID) [PMID 33961781]; DDX20 (HPRD) [PMID 12668731]; DHX38 (IntAct/BioGRID/HPRD) [PMID 18715871, 27880917, 33961781]; DNAJA3 (IntAct/BioGRID) [PMID 26496610]; DNAJC21 (BioGRID) [PMID 35831314]; DSP (IntAct) [PMID 17353931]; DYNC1H1 (IntAct) [PMID 17353931]; DYNLT1 (BioGRID) [PMID 26638075]; EEF1A1 (BioGRID) [PMID 19156129]; ELAVL1 (BioGRID) [PMID 19322201]; FBXO42 (BioGRID) [PMID 33961781, 36129980]; FOXD4 (BioGRID) [PMID 33961781]; GAR1 (IntAct/BioGRID) [PMID 26496610]; GEMIN4 (BioGRID/HPRD) [PMID 12668731]; GLYATL3 (IntAct/BioGRID) [PMID 19156129]; GPANK1 (IntAct/BioGRID) [PMID 32296183]; HDAC3 (BIND/IntAct/BioGRID/HPRD) [PMID 15805470]; HNRNPL (BioGRID) [PMID 28611215]; HTRA2 (IntAct/BioGRID) [PMID 31617661].
PPP4C interacts with IGBP1 (IntAct/BioGRID/HPRD) [PMID 9647778, 16085932, 16769727, 18614045, 18715871, 19156129 and 4 more]; IKBKB (BioGRID) [PMID 27391343]; IKBKE (IntAct) [PMID 17353931]; IKBKG (BioGRID) [PMID 24109239]; IMMP1L (IntAct/BioGRID) [PMID 31617661]; IMMP2L (IntAct/BioGRID) [PMID 31617661]; JUN (BioGRID) [PMID 9837938]; KLC2 (IntAct/BioGRID) [PMID 26496610]; LCMT1 (IntAct/BioGRID) [PMID 26186194, 28514442]; LCOR (IntAct/BioGRID) [PMID 26496610]; LRRK2 (IntAct) [PMID 31046837]; MAGEA1 (IntAct/BioGRID) [PMID 26496610]; MAGED2 (IntAct/BioGRID) [PMID 26496610]; MAP4K1 (BioGRID) [PMID 15364934, 24362026]; MCM2 (BioGRID) [PMID 35831314]; MCM6 (BioGRID) [PMID 35831314]; MID1 (BioGRID) [PMID 33961781]; MID2 (BioGRID) [PMID 33961781]; MIF (BioGRID) [PMID 35271311]; MSH6 (BioGRID) [PMID 35831314]; MYO1D (IntAct) [PMID 17353931]; NAP1L1 (IntAct/BioGRID) [PMID 26496610]; NARF (IntAct/BioGRID) [PMID 26496610]; NFKB1 (BioGRID/HPRD) [PMID 9837938]; NOP10 (IntAct/BioGRID) [PMID 26496610].
PPP4C interacts with OTUD4 (BioGRID) [PMID 31138677]; P2RY6 (IntAct/BioGRID) [PMID 30833792]; PLEKHA4 (BioGRID) [PMID 31091453]; PLOD3 (BioGRID) [PMID 19156129]; PPFIA1 (BioGRID) [PMID 33961781]; PPM1D (IntAct) [PMID 18614045]; PPME1 (BioGRID) [PMID 19156129, 33961781]; PPP2CA (IntAct/BioGRID) [PMID 26496610]; PPP2CB (IntAct/BioGRID) [PMID 17353931, 26496610, 27880917, 33961781]; PPP2R1A (IntAct/BioGRID/HPRD) [PMID 17353931, 18715871, 19156129, 26496610, 27880917, 28330616 and 1 more]; PPP2R1B (BioGRID) [PMID 33961781]; PPP2R2A (IntAct/BioGRID) [PMID 27880917]; PPP2R2B (IntAct/BioGRID) [PMID 19156129, 28330616]; PPP2R2C (BioGRID) [PMID 33961781]; PPP2R2D (IntAct/BioGRID) [PMID 19156129, 28330616, 28514442, 33961781]; PPP2R5C (BioGRID) [PMID 33961781]; PPP2R5D (IntAct/BioGRID/HPRD) [PMID 18715871, 19156129, 27880917, 33961781]; PPP4R1 (IntAct/BioGRID/HPRD) [PMID 10026142, 16085932, 17353931, 18614045, 18715871, 19156129 and 3 more]; PPP4R2 (IntAct/BioGRID/HPRD) [PMID 10769191, 12668731, 16085932, 17353931, 18614045, 18715871 and 9 more]; PPP4R3A (IntAct/BioGRID) [PMID 16085932, 17353931, 18614045, 18715871, 19156129, 20876121 and 6 more]; PPP4R3B (IntAct/BioGRID/HPRD) [PMID 16085932, 17353931, 18614045, 18715871, 19156129, 20876121 and 5 more]; PPP4R4 (IntAct/BioGRID/HPRD) [PMID 18715871, 19156129, 27880917, 28514442, 33961781]; PPP6C (IntAct) [PMID 17353931]; PRKN (BioGRID) [PMID 35256949]; PRP4K (BioGRID) [PMID 35831314].
PPP4C interacts with PRPF19 (IntAct/BioGRID) [PMID 27880917, 29395067]; PTPA (BioGRID) [PMID 19156129, 33961781]; RALBP1 (IntAct/BioGRID) [PMID 31980649]; REL (BioGRID/HPRD) [PMID 9837938]; RELA (BioGRID/HPRD) [PMID 9837938]; RNF113A (BioGRID) [PMID 35819319]; RNGTT (IntAct/BioGRID) [PMID 27432908, 27880917, 29395067]; RPA2 (BioGRID) [PMID 20154705]; RPAP1 (IntAct) [PMID 17353931]; RREB1 (IntAct/BioGRID) [PMID 26496610]; SELENOT (BioGRID) [PMID 33961781]; SF3B1 (BioGRID) [PMID 35271311]; SF3B2 (BioGRID) [PMID 35271311]; SF3B3 (BioGRID) [PMID 35271311]; SF3B4 (BioGRID) [PMID 35271311]; SF3B5 (BioGRID) [PMID 35271311]; SF3B6 (BioGRID) [PMID 35271311]; SIRT6 (BioGRID) [PMID 34244565]; SLC25A31 (BioGRID) [PMID 19156129]; SMN1 (BioGRID) [PMID 12668731]; SMN2 (BioGRID) [PMID 12668731]; SNX27 (BioGRID) [PMID 34315543]; SPARC (BioGRID) [PMID 33961781]; SPRTN (BioGRID) [PMID 33567341]; SRRM2 (BioGRID) [PMID 16159877].
PPP4C interacts with STK24 (BioGRID) [PMID 35831314]; STK25 (IntAct/BioGRID) [PMID 32707033]; STK26 (BioGRID) [PMID 35831314]; SUPT4H1 (BioGRID) [PMID 24981860]; SUPT5H (IntAct/BioGRID) [PMID 24981860, 27880917, 29395067, 35271311]; TCHHL1 (BioGRID) [PMID 33961781]; TCP1 (IntAct/BioGRID) [PMID 16085932, 18715871, 19156129, 22863883, 26496610, 33961781]; TCTE1 (IntAct) [PMID 26638075]; TIPRL (IntAct/BioGRID) [PMID 16085932, 17353931, 17384681, 18614045, 27880917]; TK1 (IntAct/BioGRID) [PMID 21900206]; TLR4 (BioGRID/HPRD) [PMID 18634786]; TMSB4X (HPRD) [PMID 9647778]; TP53 (BioGRID) [PMID 9837938]; TPT1 (BioGRID) [PMID 28846114]; TRAF6 (BioGRID/HPRD) [PMID 18634786]; TRIM14 (BioGRID) [PMID 33961781]; TRIM28 (BioGRID) [PMID 22491012, 29955894]; TRIM67 (BioGRID) [PMID 36215168]; TRMT1L (BioGRID) [PMID 19156129]; TTC34 (IntAct) [PMID 17353931]; TUBA3C (BioGRID) [PMID 19156129]; TUBG1 (BioGRID) [PMID 23966160]; TUBGCP2 (BioGRID) [PMID 23966160]; UBE2D3 (BioGRID) [PMID 35819319]; UBXN10 (BioGRID) [PMID 26389662].
PPP4C interacts with URB1 (IntAct/BioGRID) [PMID 26496610]; WDHD1 (BioGRID) [PMID 35831314]; WDR81 (BioGRID) [PMID 19156129]; XPO1 (IntAct/BioGRID) [PMID 26496610, 26673895]; YME1L1 (IntAct/BioGRID) [PMID 26496610]; ZRANB1 (BioGRID) [PMID 35944360].
PPP4C is in a complex with DDX20 (CORUM) [PMID 12668731]; GEMIN4 (CORUM) [PMID 12668731]; PPP4R1 (IntAct) [PMID 14681455]; PPP4R2 (IntAct/CORUM) [PMID 10769191, 12668731, 14681455]; PPP4R3A (IntAct) [PMID 14681455]; PPP4R3B (IntAct) [PMID 14681455]; PPP4R4 (IntAct) [PMID 14681455].